Therapeutic Target Database, successful target

Drugs by highest clinical status
Approved: VESNARINONE (inhibitor)
Phase 3: M100907 (inhibitor)
Phase 2: ABT-229 (inhibitor); HP-184 (blocker); NITD609 (inhibitor)
Phase 1: ISOQUINE (inhibitor)
Patented: Quinoline derivative 12 (antagonist); Quinoline derivative 13 (antagonist); Quinoline derivative 11 (antagonist); Pyrido[3,2-e][1,2,4]triazolo[4,3-a]pyrazine derivative 1 (inhibitor); Isoindoline derivative 5 (ligand); Isoindoline derivative 3 (ligand); Isoindoline derivative 4 (ligand); Isoindoline derivative 2 (ligand); Isoindoline derivative 1 (ligand); Pyrido[3,2-e][1,2,4]triazolo[4,3-a]pyrazine derivative 2 (inhibitor)
Discontinued in Phase 2: MK-499 (inhibitor)
Terminated: L-702958 (modulator); Bertosamil (modulator)
Investigative: 4-(3-thienyl)benzene-1,2-diamine) (inhibitor); ginsenoside Rg3 (activator); MDL-74156 (inhibitor); 5-Chloro-3-ethyl-1-(4-fluoro-phenyl)-1H-indole (inhibitor); 3-(1-Phenethyl-piperidin-3-yl)-2-phenyl-1H-indole (inhibitor); KB-130015 (activator); 5-(3-(4-fluorobenzyl)pyrrolidin-3-yl)-1H-indole (inhibitor); 4-Benzenesulfonyl-1-(3-phenyl-propyl)-piperidine (inhibitor); 3 9-DIHYDRO-N-DESMETHYL-N-ISOPROPYLERYTHROMYCIN A (inhibitor); VU0405601 (activator); [1-(4-p-Tolyl-butyl)-piperidin-4-yl]-methanol (inhibitor); DESMETHYLOLANZAPINE (inhibitor); PD-307243 (activator); 3-(1-Methyl-piperidin-3-yl)-2-phenyl-1H-indole (inhibitor); 3-(benzo[b]thiophen-5-yl)-3-benzylpyrrolidine (inhibitor); 4-(2-thienyl)benzene-1,2-diamine (inhibitor); (R)-ONDANSETRON (inhibitor); PD-118057 (activator); 3-(1H-indol-3-yl)-N-methyl-3-phenylpropan-1-amine (inhibitor); Desmethylastemizole (blocker); (1R,5R)-30-OXO-19-OXA-2,6,10,12-TETRAAZAHEXACYCLO[18.6.2.1^{2,5}.1^{14,18}.0^{8,12}.0^{23,27}]TRIACONTA-8,10,14(29),15,17,20(28),21,23(27)-OCTAENE-17-CARBONITRILE (STRUCTURAL MIX) (inhibitor); 3-(1-Benzyl-piperidin-3-yl)-2-phenyl-1H-indole (inhibitor); 4-Benzenesulfonyl-1-phenethyl-piperidine (inhibitor); 5-(3-benzylpyrrolidin-3-yl)-1-methyl-1H-indole (inhibitor); NS-1643 (opener); RPR260243 (activator); 3-(1-Methyl-piperidin-2-yl)-2-phenyl-1H-indole (inhibitor); A-935142 (activator); 2-Phenyl-3-piperidin-3-yl-1H-indole (inhibitor); 5-(3-butylpyrrolidin-3-yl)-1H-indole (inhibitor); 5-(3-benzylpyrrolidin-3-yl)-1h-indole (structural mix) (inhibitor); GW803430 (inhibitor); (R)-6-(2-(2-methylpyrrolidin-1-yl)ethyl)quinoline (inhibitor); 3-(1-Phenethyl-piperidin-4-yl)-2-phenyl-1H-indole (inhibitor); 3-(dimethylamino)-1-(4-heptylphenyl)propan-1-one (inhibitor); N-(4-(benzyloxy)phenethyl)pyridin-4-amine (inhibitor); 2-Phenyl-3-piperidin-4-yl-1H-indole (inhibitor); MK-1925 (inhibitor); N-(piperidin-4-yl)-N-propyl-2-naphthamide (inhibitor); 1-(4-p-Tolyl-butyl)-piperidine (inhibitor); 2-[4-(2-Piperidin-1-ylethyl)phenoxy]benzothiazole (inhibitor); ICA-105574 (activator); BMS-645737 (inhibitor); JNJ-10392980 (inhibitor); (2R)-N-(6-(4-CHLOROPHENYL)-7-(2,4-DICHLOROPHENYL)-2,2-DIMETHYL-3,4-DIHYDRO-2H-PYRANO[2,3-B]PYRIDIN-4-YL)-2-HYDROXYPROPANAMIDE (ENANTIOMERIC MIX) (inhibitor); N-[6-(4-CHLOROPHENYL)-7-(2,4-DICHLOROPHENYL)-2,2-DIMETHYL-3,4-DIHYDRO-2H-PYRANO[2,3-B]PYRIDINE-4-YL]-4,4,4-TRIFLUORO-3-HYDROXYBUTANAMIDE (DIASTEREOMERIC MIX) (inhibitor); (E)-2-(4-fluorostyryl)-5-(phenylsulfinyl)pyridine (inhibitor); N-(6-(4-CHLOROPHENYL)-7-(2,4-DICHLOROPHENYL)-2,2-DIMETHYL-3,4-DIHYDRO-2H-PYRANO[2,3-B]PYRIDIN-4-YL)-3-HYDROXYPROPANAMIDE (ENANTIOMERIC MIX) (inhibitor); 1-(1-(2-FLUOROPHENYL)-2-(2-(TRIFLUOROMETHOXY)PHENYL)ETHYL)PIPERAZINE (ENANTIOMERIC MIX) (inhibitor); 4-(p-Tolyl)spiro[chromene-2,4'-piperidine] (inhibitor); R-dimethindene (inhibitor); 4-Phenylspiro[chromene-2,4'-piperidine] (inhibitor); ADS-103253 (inhibitor); 6-(4-CHLOROPHENYL)-7-(2,4-DICHLOROPHENYL)-N-(HYDROXYMETHYL)-1,2,2-TRIMETHYL-1,2,3,4-TETRAHYDRO-1,8-NAPHTHYRIDINE-4-CARBOXAMIDE (ENANTIOMERIC MIX) (inhibitor); 1-(2-(6-fluoronaphthalen-2-yl)ethyl)piperazine (inhibitor); 1,6-bis(4-m-tolylpiperazin-1-yl)hexane (inhibitor); 1-(1-phenyl-2-(2-propoxyphenyl)ethyl)piperazine (inhibitor); 4-((naphthalen-2-yloxy)methyl)piperidine (inhibitor); (R)-N-isobutyl-N-(pyrrolidin-3-yl)-2-naphthamide (inhibitor); 4-(Spiro[chromene-2,4'-piperidine]-4-yl)phenol (inhibitor)
Investigative: 1,6-bis(4-(3-methoxyphenyl)piperazin-1-yl)hexane (inhibitor); 8-azabicyclo[3.2.1]octan-3-yloxy-benzamide (inhibitor); 1,6-bis(4-(3-chlorophenyl)piperazin-1-yl)hexane (inhibitor); 1-(1-(4-FLUOROPHENYL)-2-(2-(TRIFLUOROMETHOXY)PHENYL)ETHYL)PIPERAZINE (ENANTIOMERIC MIX) (inhibitor); 1-(2-(2-(DIFLUOROMETHOXY)PHENYL)-1-PHENYLETHYL)PIPERAZINE (ENANTIOMERIC MIX) (inhibitor); 1,6-bis(4-phenylpiperazin-1-yl)hexane (inhibitor); (S)-3-(naphthalen-2-ylmethoxy)pyrrolidine (inhibitor); PF-526014 (inhibitor); (R)-3-(naphthalen-2-ylmethoxy)pyrrolidine (inhibitor); 7-(piperidin-4-ylmethoxy)-2-naphthonitrile (inhibitor); 4-(Spiro[chromene-2,4'-piperidine]-4-yl)benzamide (inhibitor)

Function: Channel properties are modulated by cAMP and subunit assembly. Mediates the rapidly activating component of the delayed rectifying potassium current in heart (IKr). Pore-forming (alpha) subunit of voltage-gated inwardly rectifying potassium channel.
Class: Voltage-gated ion channel
Synonyms: hERG1; hERG-1; Voltage-gated potassium channel subunit Kv11.1; Potassium voltage-gated channel subfamily H member 2; HERG K+ channel; HERG; H-ERG; Ether-a-go-go-related protein 1; Ether-a-go-go-related gene potassium channel 1; Ether-a-go-go related protein 1; Ether-a-go-go related gene potassium channel 1; Eag related protein 1; Eag homolog; ERG-1; ERG
Gene: KCNH2
Target: Voltage-gated potassium channel Kv11.1 (KCNH2)
